Organism: Xenopus laevis
Source: Alliance of Genome Resources disease annotations
Evidence codes: IEA electronic annotation

Associated genes (2):
- stk11.S (serine/threonine kinase 11 S homeolog): implicated via orthology, IEA based on STK11 (Hsa)
- stk11.L (serine/threonine kinase 11 L homeolog): implicated via orthology, IEA based on STK11 (Hsa)

Disease: Peutz-Jeghers syndrome
An intestinal disease characterized by melanocytic macules of the lips, buccal mucosa, and digits; multiple gastrointestinal hamartomatous polyps; and an increased risk of various neoplasms that has material basis in heterozygous mutation in the serine/threonine kinase STK11 gene on chromosome 19p13.
Identifier: DOID:3852
Synonyms: periorificial lentiginosis syndrome; Peutz Jegher's syndrome; Peutz Jeghers polyp; Peutz Jeghers Polyposis; Peutz-Jegher syndrome; PJS
Parent terms: is a intestinal disease; is a Cronkhite-Canada syndrome; is a Lentigo; is a Hereditary Neoplastic Syndromes
